# inviable (part 6 of 7)

Organism: Candida albicans SC5314
Source: Candida Genome Database phenotype annotations
Aspect: observable

The inability to grow under standard growth conditions. For S. cerevisiae, this means that visible colonies are not formed from single cells on complete glucose medium (YPD) plates at 30 deg C under normal atmospheric conditions.

Genes whose perturbation gives this phenotype, continued:
- CDC24: null, haploid, large-scale survey, synthetic complete medium (SDC), 30 deg PMID:30377286; repressible, heterozygous diploid, classical genetics PMID:12582118
- RRP9: null, haploid, large-scale survey, synthetic complete medium (SDC), 30 deg PMID:30377286
- YCK2: null, haploid, large-scale survey, synthetic complete medium (SDC), 30 deg PMID:30377286
- MCM3: null, haploid, large-scale survey, synthetic complete medium (SDC), 30 deg PMID:30377286
- CAALFM_CR02700WA: null, haploid, large-scale survey, synthetic complete medium (SDC), 30 deg PMID:30377286
- USO5 (Uso5p): null, haploid, large-scale survey, synthetic complete medium (SDC), 30 deg PMID:30377286
- RML2: null, haploid, large-scale survey, synthetic complete medium (SDC), 30 deg PMID:30377286
- RFA3: repressible, homozygous diploid, large-scale survey, under repressive conditions PMID:34764269; null, haploid, large-scale survey, synthetic complete medium (SDC), 30 deg PMID:30377286
- PPT2: null, haploid, large-scale survey, synthetic complete medium (SDC), 30 deg PMID:30377286; repressible, heterozygous diploid, classical genetics, repressive conditions (SD +his) PMID:26606674
- RAD51: null, haploid, large-scale survey, synthetic complete medium (SDC), 30 deg PMID:30377286
- BRR2: repressible, heterozygous diploid, large-scale survey PMID:38980041; null, haploid, large-scale survey, synthetic complete medium (SDC), 30 deg PMID:30377286
- CAALFM_C702780WA: null, haploid, large-scale survey, synthetic complete medium (SDC), 30 deg PMID:30377286
- CAALFM_C501930WA: null, haploid, large-scale survey, synthetic complete medium (SDC), 30 deg PMID:30377286
- ARP9: null, haploid, large-scale survey, synthetic complete medium (SDC), 30 deg PMID:30377286; null, homozygous diploid, systematic mutation set, homozygous null mutant strain could not be recovered, suggesting that the gene is essential under th PMID:12524333
- CAALFM_C204770WA: null, haploid, large-scale survey, synthetic complete medium (SDC), 30 deg PMID:30377286
- CAALFM_C106470WA: null, haploid, large-scale survey, synthetic complete medium (SDC), 30 deg PMID:30377286
- POS5: null, homozygous diploid, systematic mutation set, homozygous null mutant strain could not be recovered, suggesting that the gene is essential under th PMID:12524333; null, haploid, large-scale survey, synthetic complete medium (SDC), 30 deg PMID:30377286
- TOM20: null, haploid, large-scale survey, synthetic complete medium (SDC), 30 deg PMID:30377286
- C3_06630W_A: null, haploid, large-scale survey, synthetic complete medium (SDC), 30 deg PMID:30377286
- CAALFM_CR06450WA: null, haploid, large-scale survey, synthetic complete medium (SDC), 30 deg PMID:30377286
- NUE1: null, haploid, large-scale survey, synthetic complete medium (SDC), 30 deg PMID:30377286
- SMC4: null, haploid, large-scale survey, synthetic complete medium (SDC), 30 deg PMID:30377286
- YKT6: null, haploid, large-scale survey, synthetic complete medium (SDC), 30 deg PMID:30377286; null, homozygous diploid, classical genetics, homozygous null mutant strain could not be recovered, suggesting that the gene is essential under th PMID:19040629
- CHC1: null, haploid, large-scale survey, synthetic complete medium (SDC), 30 deg PMID:30377286
- KRS1: null, haploid, large-scale survey, synthetic complete medium (SDC), 30 deg PMID:30377286
- CAALFM_C403410WA: null, haploid, large-scale survey, synthetic complete medium (SDC), 30 deg PMID:30377286
- RFC2: null, haploid, large-scale survey, synthetic complete medium (SDC), 30 deg PMID:30377286
- ATP7: null, haploid, large-scale survey, synthetic complete medium (SDC), 30 deg PMID:30377286
- MYO5: null, haploid, large-scale survey, synthetic complete medium (SDC), 30 deg PMID:30377286
- CAALFM_C505350WA: null, haploid, large-scale survey, synthetic complete medium (SDC), 30 deg PMID:30377286
- CAALFM_C113380WA: null, haploid, large-scale survey, synthetic complete medium (SDC), 30 deg PMID:30377286
- VMA5: null, haploid, large-scale survey, synthetic complete medium (SDC), 30 deg PMID:30377286
- RPL9B: repressible, homozygous diploid, large-scale survey, under repressive conditions PMID:34764269; null, haploid, large-scale survey, synthetic complete medium (SDC), 30 deg PMID:30377286
- ARC35: null, haploid, large-scale survey, synthetic complete medium (SDC), 30 deg PMID:30377286
- CLB4 (B-type cyclin): null, haploid, large-scale survey, synthetic complete medium (SDC), 30 deg PMID:30377286; dominant negative, heterozygous diploid, classical genetics, mutant lacking the destruction box shows dominant inviability; terminal phenotype shows branching, e PMID:15888543
- CAALFM_C101580WA: null, haploid, large-scale survey, synthetic complete medium (SDC), 30 deg PMID:30377286
- CAALFM_C110970WA: null, haploid, large-scale survey, synthetic complete medium (SDC), 30 deg PMID:30377286
- CEX1: null, haploid, large-scale survey, synthetic complete medium (SDC), 30 deg PMID:30377286
- RIB5: null, homozygous diploid, classical genetics, on media lacking riboflavin PMID:39404356
- UTP13: null, haploid, large-scale survey, synthetic complete medium (SDC), 30 deg PMID:30377286
- UBA1: null, haploid, large-scale survey, synthetic complete medium (SDC), 30 deg PMID:30377286
- CAALFM_C112280CA: null, haploid, large-scale survey, synthetic complete medium (SDC), 30 deg PMID:30377286
- FOL1: null, haploid, large-scale survey, synthetic complete medium (SDC), 30 deg PMID:30377286; repressible, homozygous diploid, large-scale survey, under repressive conditions PMID:34764269
- RPL10A: null, haploid, large-scale survey, synthetic complete medium (SDC), 30 deg PMID:30377286
- JJJ1: null, haploid, large-scale survey, synthetic complete medium (SDC), 30 deg PMID:30377286
- CAALFM_C101630WA: null, haploid, large-scale survey, synthetic complete medium (SDC), 30 deg PMID:30377286
- TPI1: null, haploid, large-scale survey, synthetic complete medium (SDC), 30 deg PMID:30377286
- CAALFM_C303190CA: null, haploid, large-scale survey, synthetic complete medium (SDC), 30 deg PMID:30377286
- CAALFM_CR03600CA: null, haploid, large-scale survey, synthetic complete medium (SDC), 30 deg PMID:30377286
- UTP21: null, haploid, large-scale survey, synthetic complete medium (SDC), 30 deg PMID:30377286
- CAALFM_C300420WA: null, haploid, large-scale survey, synthetic complete medium (SDC), 30 deg PMID:30377286
- ENO1: repressible, heterozygous diploid, large-scale survey, one allele is deleted and the other is placed under repressible Tet promoter PMID:14507372; null, haploid, large-scale survey, synthetic complete medium (SDC), 30 deg PMID:30377286
- PDI1: null, haploid, large-scale survey, synthetic complete medium (SDC), 30 deg PMID:30377286
- PR26: null, haploid, large-scale survey, synthetic complete medium (SDC), 30 deg PMID:30377286
- CAALFM_CR08500WA: null, haploid, large-scale survey, synthetic complete medium (SDC), 30 deg PMID:30377286
- ERB1: null, haploid, large-scale survey, synthetic complete medium (SDC), 30 deg PMID:30377286
- RPO21: null, haploid, large-scale survey, synthetic complete medium (SDC), 30 deg PMID:30377286
- HTB1: null, haploid, large-scale survey, synthetic complete medium (SDC), 30 deg PMID:30377286
- OSH4: null, haploid, large-scale survey, synthetic complete medium (SDC), 30 deg PMID:30377286
- CAALFM_C306240CA: null, haploid, large-scale survey, synthetic complete medium (SDC), 30 deg PMID:30377286
- ERG1: null, homozygous diploid, classical genetics PMID:15845783; null, homozygous diploid, classical genetics, homozygous null mutant strain could not be recovered, suggesting that the gene is essential under th PMID:16607011; null, homozygous diploid, classical genetics, homozygous null mutant strain could not be recovered, suggesting that the gene is essential under th PMID:16246085; 2 more
- YPT1: null, homozygous diploid, classical genetics, homozygous null mutant strain could not be recovered, suggesting that the gene is essential under th PMID:11429473; repressible, heterozygous diploid, large-scale survey, one allele is deleted and the other is placed under repressible Tet promoter PMID:14507372; null, haploid, large-scale survey, synthetic complete medium (SDC), 30 deg PMID:30377286
- CAALFM_C601850WA (uncharacterized protein): null, haploid, large-scale survey, synthetic complete medium (SDC), 30 deg PMID:30377286
- VMA11: null, haploid, large-scale survey, synthetic complete medium (SDC), 30 deg PMID:30377286
- BCY1: null, homozygous diploid, classical genetics PMID:14871949; null, haploid, large-scale survey, synthetic complete medium (SDC), 30 deg PMID:30377286; null, homozygous diploid, systematic mutation set, homozygous null mutant strain could not be recovered, suggesting that the gene is essential under th PMID:12524333
- CAALFM_C305800WA: null, haploid, large-scale survey, synthetic complete medium (SDC), 30 deg PMID:30377286
- RSC58: null, haploid, large-scale survey, synthetic complete medium (SDC), 30 deg PMID:30377286
- CAALFM_C202270CA: null, haploid, large-scale survey, synthetic complete medium (SDC), 30 deg PMID:30377286
- CAALFM_C107630WA: null, haploid, large-scale survey, synthetic complete medium (SDC), 30 deg PMID:30377286
- SNU66: null, haploid, large-scale survey, synthetic complete medium (SDC), 30 deg PMID:30377286; repressible, heterozygous diploid, large-scale survey PMID:38980041
- ORC4 (origin recognition complex subunit 4): null, haploid, large-scale survey, synthetic complete medium (SDC), 30 deg PMID:30377286
- URA7: null, haploid, large-scale survey, synthetic complete medium (SDC), 30 deg PMID:30377286
- CDC46: null, haploid, large-scale survey, synthetic complete medium (SDC), 30 deg PMID:30377286
- CTK1: null, haploid, large-scale survey, synthetic complete medium (SDC), 30 deg PMID:30377286
- CAALFM_C401240CA: null, haploid, large-scale survey, synthetic complete medium (SDC), 30 deg PMID:30377286
- CAALFM_C402090CA: null, haploid, large-scale survey, synthetic complete medium (SDC), 30 deg PMID:30377286
- CAALFM_C200700WA: null, haploid, large-scale survey, synthetic complete medium (SDC), 30 deg PMID:30377286
- MRP2 (mitochondrial 37S ribosomal protein uS14m): null, haploid, large-scale survey, synthetic complete medium (SDC), 30 deg PMID:30377286
- UTP20: null, homozygous diploid, systematic mutation set, homozygous null mutant strain could not be recovered, suggesting that the gene is essential under th PMID:12524333; null, haploid, large-scale survey, synthetic complete medium (SDC), 30 deg PMID:30377286
- NBP35: null, haploid, large-scale survey, synthetic complete medium (SDC), 30 deg PMID:30377286
- NUP159: null, haploid, large-scale survey, synthetic complete medium (SDC), 30 deg PMID:30377286
- TRS20: null, haploid, large-scale survey, synthetic complete medium (SDC), 30 deg PMID:30377286
- CAALFM_C207000WA: null, haploid, large-scale survey, synthetic complete medium (SDC), 30 deg PMID:30377286
- CTA8: null, haploid, large-scale survey, synthetic complete medium (SDC), 30 deg PMID:30377286; null, homozygous diploid, classical genetics PMID:19818013
- FAL1: null, haploid, large-scale survey, synthetic complete medium (SDC), 30 deg PMID:30377286
- CAALFM_C404120CA: null, haploid, large-scale survey, synthetic complete medium (SDC), 30 deg PMID:30377286
- COQ4: null, haploid, large-scale survey, synthetic complete medium (SDC), 30 deg PMID:30377286
- CAALFM_CR00720WA: null, haploid, large-scale survey, synthetic complete medium (SDC), 30 deg PMID:30377286
- CAALFM_C107360WA: null, haploid, large-scale survey, synthetic complete medium (SDC), 30 deg PMID:30377286
- EMF1: null, haploid, large-scale survey, synthetic complete medium (SDC), 30 deg PMID:30377286; repressible, homozygous diploid, large-scale survey PMID:34764269
- CAALFM_C301720CA (coatomer subunit alpha): null, haploid, large-scale survey, synthetic complete medium (SDC), 30 deg PMID:30377286
- RFC3: null, haploid, large-scale survey, synthetic complete medium (SDC), 30 deg PMID:30377286
- PCL5: null, haploid, large-scale survey, synthetic complete medium (SDC), 30 deg PMID:30377286
- MRPL6: null, haploid, large-scale survey, synthetic complete medium (SDC), 30 deg PMID:30377286
- CAALFM_C102450CA: null, haploid, large-scale survey, synthetic complete medium (SDC), 30 deg PMID:30377286
- TRK1: null, homozygous diploid, classical genetics, homozygous null mutant strain could not be recovered, suggesting that the gene is essential under th PMID:15485849
- RSC8: null, haploid, large-scale survey, synthetic complete medium (SDC), 30 deg PMID:30377286
- CDC47: null, haploid, large-scale survey, synthetic complete medium (SDC), 30 deg PMID:30377286
- VTI1: null, haploid, large-scale survey, synthetic complete medium (SDC), 30 deg PMID:30377286
- CAALFM_C602370CA: null, haploid, large-scale survey, synthetic complete medium (SDC), 30 deg PMID:30377286
- CCT2: null, haploid, large-scale survey, synthetic complete medium (SDC), 30 deg PMID:30377286
- MMM1: null, haploid, large-scale survey, synthetic complete medium (SDC), 30 deg PMID:30377286
- SPE3: null, haploid, large-scale survey, synthetic complete medium (SDC), 30 deg PMID:30377286
- MGE1: null, haploid, large-scale survey, synthetic complete medium (SDC), 30 deg PMID:30377286
- SEC21: null, haploid, large-scale survey, synthetic complete medium (SDC), 30 deg PMID:30377286
- CCR4: null, haploid, large-scale survey, synthetic complete medium (SDC), 30 deg PMID:30377286
- MRS2: null, haploid, large-scale survey, synthetic complete medium (SDC), 30 deg PMID:30377286
- CAALFM_C100810WA: null, haploid, large-scale survey, synthetic complete medium (SDC), 30 deg PMID:30377286
- CAALFM_C201050WA: null, haploid, large-scale survey, synthetic complete medium (SDC), 30 deg PMID:30377286
- CAALFM_C201260WA: null, haploid, large-scale survey, synthetic complete medium (SDC), 30 deg PMID:30377286
- CAALFM_C108440CA: null, haploid, large-scale survey, synthetic complete medium (SDC), 30 deg PMID:30377286
- PPZ1 (salt homeostasis regulator): null, haploid, large-scale survey, synthetic complete medium (SDC), 30 deg PMID:30377286
- TIF34: null, haploid, large-scale survey, synthetic complete medium (SDC), 30 deg PMID:30377286
- CAALFM_C104440WA: null, haploid, large-scale survey, synthetic complete medium (SDC), 30 deg PMID:30377286
- TSR1 (Tsr1p): null, haploid, large-scale survey, synthetic complete medium (SDC), 30 deg PMID:30377286
- NRG1: null, haploid, large-scale survey, synthetic complete medium (SDC), 30 deg PMID:30377286
- CAALFM_C206660WA: null, haploid, large-scale survey, synthetic complete medium (SDC), 30 deg PMID:30377286
- SNP1: null, haploid, large-scale survey, synthetic complete medium (SDC), 30 deg PMID:30377286
- BEM1: null, homozygous diploid, classical genetics, cells show reduced budding, lack of daughter cell separation, abnormal morphology, and lysis after e PMID:12366849; null, haploid, large-scale survey, synthetic complete medium (SDC), 30 deg PMID:30377286
- RPS1: null, haploid, large-scale survey, synthetic complete medium (SDC), 30 deg PMID:30377286; repressible, homozygous diploid, large-scale survey, under repressive conditions PMID:34764269
- MED7: null, haploid, large-scale survey, synthetic complete medium (SDC), 30 deg PMID:30377286
- CAALFM_C111260CA: null, haploid, large-scale survey, synthetic complete medium (SDC), 30 deg PMID:30377286
- RPB11: null, haploid, large-scale survey, synthetic complete medium (SDC), 30 deg PMID:30377286; repressible, homozygous diploid, large-scale survey, under repressive conditions PMID:34764269
- IMH3: null, haploid, large-scale survey, synthetic complete medium (SDC), 30 deg PMID:30377286
- RPL18: repressible, homozygous diploid, large-scale survey, under repressive conditions PMID:34764269; null, haploid, large-scale survey, synthetic complete medium (SDC), 30 deg PMID:30377286
- BUD2 (Bud2p): null, haploid, large-scale survey, synthetic complete medium (SDC), 30 deg PMID:30377286
- CAALFM_C500790CA: null, haploid, large-scale survey, synthetic complete medium (SDC), 30 deg PMID:30377286
- VPS33: null, haploid, large-scale survey, synthetic complete medium (SDC), 30 deg PMID:30377286
- CSI2: repressible, heterozygous diploid, classical genetics PMID:16607011; null, haploid, large-scale survey, synthetic complete medium (SDC), 30 deg PMID:30377286; null, homozygous diploid, classical genetics, homozygous null mutant strain could not be recovered, suggesting that the gene is essential under th PMID:16607011
- PRP40: null, haploid, large-scale survey, synthetic complete medium (SDC), 30 deg PMID:30377286
- ORM1: null, haploid, large-scale survey, synthetic complete medium (SDC), 30 deg PMID:30377286
- ELM1: null, haploid, large-scale survey, synthetic complete medium (SDC), 30 deg PMID:30377286; null, homozygous diploid, classical genetics PMID:42013161
- IRE1: null, haploid, large-scale survey, synthetic complete medium (SDC), 30 deg PMID:30377286
- ZNC1 (Znc1p): null, homozygous diploid, classical genetics, homozygous null mutant strain could not be recovered, suggesting that the gene is essential under th PMID:15590837
- RHO1: repressible, heterozygous diploid, classical genetics PMID:12702298; null, haploid, large-scale survey, synthetic complete medium (SDC), 30 deg PMID:30377286; repressible, heterozygous diploid, large-scale survey, one allele is deleted and the other is placed under repressible Tet promoter PMID:14507372
- HIS1: repressible, heterozygous diploid, large-scale survey, one allele is deleted and the other is placed under repressible Tet promoter PMID:14507372
- CAALFM_CR00810WA (uncharacterized protein): null, haploid, large-scale survey, synthetic complete medium (SDC), 30 deg PMID:30377286
- FAS2 (trifunctional fatty acid synthase subunit): null, haploid, large-scale survey, synthetic complete medium (SDC), 30 deg PMID:30377286
- NSP1: null, haploid, large-scale survey, synthetic complete medium (SDC), 30 deg PMID:30377286
- MED21: null, haploid, large-scale survey, synthetic complete medium (SDC), 30 deg PMID:30377286; repressible, homozygous diploid, systematic mutation set, repressing conditions (YPD+100 ug/ml tetracycline or 20 ug/m PMID:25375174
- CAALFM_C405000WA: null, homozygous diploid, systematic mutation set, homozygous null mutant strain could not be recovered, suggesting that the gene is essential under th PMID:12524333
- CAALFM_C701600WA: null, haploid, large-scale survey, synthetic complete medium (SDC), 30 deg PMID:30377286
- CDC53: null, haploid, large-scale survey, synthetic complete medium (SDC), 30 deg PMID:30377286
- RIB7: null, haploid, large-scale survey, synthetic complete medium (SDC), 30 deg PMID:30377286; null, homozygous diploid, classical genetics, on media lacking riboflavin PMID:39404356
- SOL3: null, haploid, large-scale survey, synthetic complete medium (SDC), 30 deg PMID:30377286
- RPA12: null, haploid, large-scale survey, synthetic complete medium (SDC), 30 deg PMID:30377286
- PRP42: repressible, heterozygous diploid, large-scale survey PMID:38980041; null, haploid, large-scale survey, synthetic complete medium (SDC), 30 deg PMID:30377286
- RPS25B: null, haploid, large-scale survey, synthetic complete medium (SDC), 30 deg PMID:30377286
- GPI2: null, homozygous diploid, classical genetics PMID:24356967; null, haploid, large-scale survey, synthetic complete medium (SDC), 30 deg PMID:30377286
- CDC15: repressible, heterozygous diploid, classical genetics, repressible conditions (+doxycycline) PMID:29891974
- RLI1: null, haploid, large-scale survey, synthetic complete medium (SDC), 30 deg PMID:30377286
- SKP1: null, haploid, large-scale survey, synthetic complete medium (SDC), 30 deg PMID:30377286
- SSQ1: null, homozygous diploid, classical genetics PMID:28163187; null, haploid, large-scale survey, synthetic complete medium (SDC), 30 deg PMID:30377286
- UFE1 (Ufe1p): null, haploid, large-scale survey, synthetic complete medium (SDC), 30 deg PMID:30377286
- DAD1: repressible, heterozygous diploid, classical genetics, repressible conditions (with tetracycline), Gene replacement and conditional expression (GRACE) PMID:21549601; null, haploid, large-scale survey, synthetic complete medium (SDC), 30 deg PMID:30377286
- CDC20: null, haploid, large-scale survey, synthetic complete medium (SDC), 30 deg PMID:30377286
- NOC2: null, haploid, large-scale survey, synthetic complete medium (SDC), 30 deg PMID:30377286
- CAALFM_C402780WA: null, haploid, large-scale survey, synthetic complete medium (SDC), 30 deg PMID:30377286
- CAALFM_C305150WA: null, haploid, large-scale survey, synthetic complete medium (SDC), 30 deg PMID:30377286
- FAB1: null, haploid, large-scale survey, synthetic complete medium (SDC), 30 deg PMID:30377286
- CAALFM_CR02680WA: null, haploid, large-scale survey, synthetic complete medium (SDC), 30 deg PMID:30377286; repressible, homozygous diploid, large-scale survey, under repressive conditions PMID:34764269
- NAM2: null, haploid, large-scale survey, synthetic complete medium (SDC), 30 deg PMID:30377286
- ASK1: null, haploid, large-scale survey, synthetic complete medium (SDC), 30 deg PMID:30377286; repressible, homozygous diploid, classical genetics, repressing conditions PMID:21571923
- RPT2 (proteasome regulatory particle base subunit): repressible, homozygous diploid, large-scale survey, under repressive conditions PMID:34764269; null, haploid, large-scale survey, synthetic complete medium (SDC), 30 deg PMID:30377286
- HCR1: null, haploid, large-scale survey, synthetic complete medium (SDC), 30 deg PMID:30377286
- CAALFM_C403740WA: null, haploid, large-scale survey, synthetic complete medium (SDC), 30 deg PMID:30377286
- GPI14: null, haploid, large-scale survey, synthetic complete medium (SDC), 30 deg PMID:30377286; null, homozygous diploid, classical genetics PMID:27337589
- RPM2: null, homozygous diploid, systematic mutation set, homozygous null mutant strain could not be recovered, suggesting that the gene is essential under th PMID:12524333
- MET28: null, homozygous diploid, classical genetics, on rich YPD medium PMID:33724418; null, haploid, large-scale survey, synthetic complete medium (SDC), 30 deg PMID:30377286
- CAALFM_C504030WA: null, haploid, large-scale survey, synthetic complete medium (SDC), 30 deg PMID:30377286
- CAALFM_C210200WA: null, haploid, large-scale survey, synthetic complete medium (SDC), 30 deg PMID:30377286
- DIM1: null, haploid, large-scale survey, synthetic complete medium (SDC), 30 deg PMID:30377286; null, homozygous diploid, systematic mutation set, homozygous null mutant strain could not be recovered, suggesting that the gene is essential under th PMID:12524333
- CAALFM_C504710WA: null, haploid, large-scale survey, synthetic complete medium (SDC), 30 deg PMID:30377286
- HIT1: null, haploid, large-scale survey, synthetic complete medium (SDC), 30 deg PMID:30377286
- ZCF9: null, homozygous diploid, systematic mutation set, homozygous null mutant strain could not be recovered, suggesting that the gene is essential under th PMID:15964282
- MRPL10: null, haploid, large-scale survey, synthetic complete medium (SDC), 30 deg PMID:30377286
- RER2: null, haploid, large-scale survey, synthetic complete medium (SDC), 30 deg PMID:30377286
- MIM1: null, haploid, large-scale survey, synthetic complete medium (SDC), 30 deg PMID:30377286
- APC1: repressible, heterozygous diploid, large-scale survey, one allele is deleted and the other is placed under repressible Tet promoter PMID:14507372; null, haploid, large-scale survey, synthetic complete medium (SDC), 30 deg PMID:30377286
- CAALFM_C105720WA (60S ribosomal protein uL30): null, haploid, large-scale survey, synthetic complete medium (SDC), 30 deg PMID:30377286; repressible, homozygous diploid, large-scale survey, under repressive conditions PMID:34764269
- CAALFM_C106070WA: null, haploid, large-scale survey, synthetic complete medium (SDC), 30 deg PMID:30377286
- GCD11: null, haploid, large-scale survey, synthetic complete medium (SDC), 30 deg PMID:30377286; null, homozygous diploid, systematic mutation set, homozygous null mutant strain could not be recovered, suggesting that the gene is essential under th PMID:12524333
- RPL5: null, haploid, large-scale survey, synthetic complete medium (SDC), 30 deg PMID:30377286
- MCM2: null, haploid, large-scale survey, synthetic complete medium (SDC), 30 deg PMID:30377286; repressible, homozygous diploid, large-scale survey, under repressive conditions PMID:34764269
- ARC18: null, haploid, large-scale survey, synthetic complete medium (SDC), 30 deg PMID:30377286
- CAALFM_C105610WA: null, haploid, large-scale survey, synthetic complete medium (SDC), 30 deg PMID:30377286
- CWC22: null, haploid, large-scale survey, synthetic complete medium (SDC), 30 deg PMID:30377286
- CAALFM_C201510CA: null, haploid, large-scale survey, synthetic complete medium (SDC), 30 deg PMID:30377286
- TIP20: null, haploid, large-scale survey, synthetic complete medium (SDC), 30 deg PMID:30377286
- MIG1: repressible, heterozygous diploid, large-scale survey, one allele is deleted and the other is placed under repressible Tet promoter PMID:14507372
- RPN4: null, haploid, large-scale survey, synthetic complete medium (SDC), 30 deg PMID:30377286
- DBP2: null, haploid, large-scale survey, synthetic complete medium (SDC), 30 deg PMID:30377286
- CAALFM_C701030CA: null, haploid, large-scale survey, synthetic complete medium (SDC), 30 deg PMID:30377286
- CAALFM_C101680CA: null, haploid, large-scale survey, synthetic complete medium (SDC), 30 deg PMID:30377286
- CAALFM_C500130CA (mitochondrial 54S ribosomal protein uL14m): null, haploid, large-scale survey, synthetic complete medium (SDC), 30 deg PMID:30377286
- CAALFM_C107810CA: null, haploid, large-scale survey, synthetic complete medium (SDC), 30 deg PMID:30377286
- CDC3: repressible, homozygous diploid, large-scale survey, under repressive conditions PMID:34764269; null, haploid, large-scale survey, synthetic complete medium (SDC), 30 deg PMID:30377286; null, homozygous diploid, classical genetics, homozygous null mutant strain could not be recovered, suggesting that the gene is essential under th PMID:12181342
- RPS14B: null, haploid, large-scale survey, synthetic complete medium (SDC), 30 deg PMID:30377286
- CAALFM_C102900CA: null, haploid, large-scale survey, synthetic complete medium (SDC), 30 deg PMID:30377286
- PIR1: null, homozygous diploid, classical genetics, homozygous null mutant strain could not be recovered, suggesting that the gene is essential under th PMID:15470096
- CAALFM_C112690CA: null, haploid, large-scale survey, synthetic complete medium (SDC), 30 deg PMID:30377286
- DUT1: null, haploid, large-scale survey, synthetic complete medium (SDC), 30 deg PMID:30377286
- CAALFM_C403040WA: null, haploid, large-scale survey, synthetic complete medium (SDC), 30 deg PMID:30377286
- CAALFM_C500060CA: null, haploid, large-scale survey, synthetic complete medium (SDC), 30 deg PMID:30377286
- CAALFM_C100660CA: null, haploid, large-scale survey, synthetic complete medium (SDC), 30 deg PMID:30377286
- RPB4 (DNA-directed RNA polymerase II subunit): null, haploid, large-scale survey, synthetic complete medium (SDC), 30 deg PMID:30377286
- NOP10: null, haploid, large-scale survey, synthetic complete medium (SDC), 30 deg PMID:30377286
- CAALFM_C110470WA (mitochondrial 37S ribosomal protein uS5m): null, haploid, large-scale survey, synthetic complete medium (SDC), 30 deg PMID:30377286
- RPL25: repressible, homozygous diploid, large-scale survey, under repressive conditions PMID:34764269; null, haploid, large-scale survey, synthetic complete medium (SDC), 30 deg PMID:30377286
- SER33: null, haploid, large-scale survey, synthetic complete medium (SDC), 30 deg PMID:30377286
- ERG9: null, haploid, large-scale survey, synthetic complete medium (SDC), 30 deg PMID:30377286; null, homozygous diploid, systematic mutation set, homozygous null mutant strain could not be recovered, suggesting that the gene is essential under th PMID:12524333
- RPL27A: repressible, homozygous diploid, large-scale survey, under repressive conditions PMID:34764269; null, haploid, large-scale survey, synthetic complete medium (SDC), 30 deg PMID:30377286
- RIM1: null, haploid, large-scale survey, synthetic complete medium (SDC), 30 deg PMID:30377286
- TPT1: null, haploid, large-scale survey, synthetic complete medium (SDC), 30 deg PMID:30377286
- CAALFM_C501870WA: null, haploid, large-scale survey, synthetic complete medium (SDC), 30 deg PMID:30377286
- PSF3: null, haploid, large-scale survey, synthetic complete medium (SDC), 30 deg PMID:30377286
- CAALFM_C503110CA: null, haploid, large-scale survey, synthetic complete medium (SDC), 30 deg PMID:30377286
- MNN24: null, haploid, large-scale survey, synthetic complete medium (SDC), 30 deg PMID:30377286
- CAALFM_CR00350WA: null, haploid, large-scale survey, synthetic complete medium (SDC), 30 deg PMID:30377286
- DPM2: null, haploid, large-scale survey, synthetic complete medium (SDC), 30 deg PMID:30377286
- TKL1: null, haploid, large-scale survey, synthetic complete medium (SDC), 30 deg PMID:30377286
- CAALFM_C703210WA: null, haploid, large-scale survey, synthetic complete medium (SDC), 30 deg PMID:30377286
- CAALFM_C104370CA: null, haploid, large-scale survey, synthetic complete medium (SDC), 30 deg PMID:30377286
- SWC4: null, haploid, large-scale survey, synthetic complete medium (SDC), 30 deg PMID:30377286
- CAALFM_C110120CA (transcription factor TFIIE subunit): null, haploid, large-scale survey, synthetic complete medium (SDC), 30 deg PMID:30377286
- CAALFM_C300410CA (uncharacterized protein): null, haploid, large-scale survey, synthetic complete medium (SDC), 30 deg PMID:30377286
- CYT1: null, haploid, large-scale survey, synthetic complete medium (SDC), 30 deg PMID:30377286
- DUO1: null, haploid, large-scale survey, synthetic complete medium (SDC), 30 deg PMID:30377286
- ARP5: null, haploid, large-scale survey, synthetic complete medium (SDC), 30 deg PMID:30377286
- MEX67: null, haploid, large-scale survey, synthetic complete medium (SDC), 30 deg PMID:30377286
- ULP3 (SUMO protease): null, haploid, large-scale survey, synthetic complete medium (SDC), 30 deg PMID:30377286
- CCT8: repressible, heterozygous diploid, large-scale survey, one allele is deleted and the other is placed under repressible Tet promoter PMID:14507372; null, haploid, large-scale survey, synthetic complete medium (SDC), 30 deg PMID:30377286; null, homozygous diploid, classical genetics, homozygous null mutant strain could not be recovered, suggesting that the gene is essential under th PMID:9846730

Identifier: APO:0000112
Parent terms: is a essentiality
